Organism: Drosophila melanogaster
Source: FlyBase gene groups

Wnts (WNT) (7):
wntD, Wnt4, Wnt2, wg, Wnt6, Wnt10, Wnt5

Neuropeptides (NPPH) (50):
Nplp1 Ms ITP FMRFa Lk CCHa1 Tk Orcokinin Burs natalisin NPF Ilp1 sNPF Ilp4 CNMa Capa Dsk Ptth Dh31 SP Ilp6 Crz Akh Ilp2 AstC
Nplp4 Pburs Trissin Hug Ilp3 Nplp3 Dh44 ETH Gpb5 Mip Gpa2 amn CCHa2 Eh CCAP Ilp8 AstCC Ilp5 Nplp2 AstA Ilp7 SIFa Pdf Proc RYa

Transforming growth factor-beta family (TGF) (7):
- Actbeta (Activin-beta)
- daw (dawdle)
- dpp (decapentaplegic)
- gbb (glass bottom boat)
- mav (maverick)
- myo (myoglianin)
- scw (screw)

Insulin-like peptides (ILP) (8):
- Ilp1 (Insulin-like peptide 1)
- Ilp2 (Insulin-like peptide 2)
- Ilp3 (Insulin-like peptide 3)
- Ilp4 (Insulin-like peptide 4)
- Ilp5 (Insulin-like peptide 5)
- Ilp6 (Insulin-like peptide 6)
- Ilp7 (Insulin-like peptide 7)
- Ilp8 (Insulin-like peptide 8)

Notch ligands (DSL) (3):
- Delta (delta)
- Ser (Serrate)
- wry (weary)

Spatzles (SPZ) (6):
NT1 spz spz3 spz4 spz5 spz6

Unpaired family (UPD) (3):
- upd1 (unpaired 1)
- upd2 (unpaired 2)
- upd3 (unpaired 3)

Egfr agonists (EGFR-AG) (4):
- spi (spitz)
- vn (vein)
- grk (gurken)
- Krn (Keren)

Growth-blocking peptides (GBP) (5):
- CG12517 (uncharacterized protein)
- CG14069 (uncharacterized protein)
- Gbp1 (Growth-blocking peptide 1)
- Gbp2 (Growth-blocking peptide 2)
- Gbp3 (Growth-blocking peptide 3)

Semaphorins (SEMA) (5):
Sema1a, Sema1b, Sema2a, Sema2b, Sema5c

Fibroblast growth factors (FGF) (3):
bnl, pyr, ths

Pdgf- and vegf-related factors (PVF) (3):
Pvf2, Pvf1, Pvf3

Unclassified receptor ligands (RLIG-U) (20):
Acp33A, shv, Acp36DE, miple2, Sgsf, Diedel, CG15515, boss, egr, fog, Dup99B, Acp32CD, orion, miple1, trk, Tollo, jeb, Ama, hh, Acp98AB

Gene group: Receptor ligands (RLIG)
Identifier: FBgg0001105
Child terms with annotated genes: Wnts (WNT) (7); Neuropeptides (NPPH) (50); Transforming growth factor-beta family (TGF) (7); Insulin-like peptides (ILP) (8); Notch ligands (DSL) (3); Spatzles (SPZ) (6); Unpaired family (UPD) (3); Egfr agonists (EGFR-AG) (4); Growth-blocking peptides (GBP) (5); Semaphorins (SEMA) (5); Fibroblast growth factors (FGF) (3); Pdgf- and vegf-related factors (PVF) (3); Unclassified receptor ligands (RLIG-U) (20)
